Organism: Homo sapiens
Source: DSigDB
Evidence: PubChem bioassay activity

Targets (4):
- DRD2 (dopamine receptor D2)
- DRD3 (dopamine receptor D3)
- GRK2 (G protein-coupled receptor kinase 2)
- TDP1 (tyrosyl-DNA phosphodiesterase 1): Potency 11.5821 uM

Compound: nefazodone
